PMC3491416-gb-2012-13-10-r88-S2.xlsx-Supplemental Table 4-Down-regulated
Homo sapiens, Enrichr library Rummagene signatures

Study: PMC3491416
Set type: gene sets mined from supplementary tables of open-access papers
Resource: https://rummagene.com/

Labelled down (122):
TAFA2, GRAMD1C, SPTLC3, CDH26, BEST1, TULP4, BDKRB2, C1QTNF6, NFATC2, RASL11A, EDN2, PLD1, SOX11, WSCD1, SSTR5, TGM6, GASK1B, TMEM144, TRIB1, RFX3, CACNA1G, LRRN1, FYN, MPP1, LRIG3,
SLC5A1, LRRTM3, TLE3, SRMS, SYTL2, KCNK5, CD55, HEPACAM, MID1, FAM184B, WNT2B, GPR63, PLEKHS1, MACIR, GRB10, KRT20, HOXA5, PTPRB, CNGA1, LRRC4C, LHX9, ST6GALNAC5, ALX4, ACTRT3, TSHZ3,
KLHL32, HOXC13, MCTP1, RASSF5, RTN4RL1, CBLN2, PAX1, COL5A2, TGM3, CERK, HOXA11, PMP22, MGAT3, TINAGL1, IL1RN, ADRA2C, AMIGO2, RNF43, ANKRD16, DIPK2B, MAN1A1, ROR2, HOXC9, ZNF703, COL9A2,
ADRA1A, MAB21L4, CD200, ABCG1, SRGAP3, TSLP, DGKH, CCNO, ABCA12, OPRK1, OSR2, TNFSF15, BMF, NCOA7, ARHGAP20, TRIM29, NDP, MYT1, SLC30A10, PKIB, SLC7A5, CCDC83, PRSS23, HOXA3, GASK1A,
ABCA1, HOXB6, NTN4, PLA2G2F, HOXC8, CSRNP3, HOXC12, LIPH, ACKR3, COL3A1, FFAR2, ABTB2, NR4A2, SLC6A20, SAMD4A, COL16A1, NATD1, MANEA, VWA2, DAB1, ZBTB43, ZIC2
